# thiamine transmembrane transport

Organism: Gallus gallus
Source: Gene Ontology annotations
Aspect: biological process
Evidence codes: IEA electronic annotation

The process in which thiamine is transported across a membrane. Thiamine is vitamin B1, a water soluble vitamin present in fresh vegetables and meats, especially liver.

Genes annotated directly (3):
- SLC19A2 (solute carrier family 19 member 2): involved in, IEA
- SLC19A3 (solute carrier family 19 member 3): involved in, IEA
- THT2L (thiamine transporter 2-like): involved in, IEA

Further genes annotated to more specific terms (1):
- SLC25A19 (solute carrier family 25 member 19)

Identifier: GO:0071934
Synonyms: thiamin transmembrane transport; thiamine membrane transport; vitamin B1 transmembrane transport
Parent terms: is a thiamine transport; is a vitamin transmembrane transport; is a azole transmembrane transport; is a pyrimidine-containing compound transmembrane transport
Child terms with annotated genes: thiamine pyrophosphate transmembrane transport (1)
